GOBP_OPTIC_NERVE_DEVELOPMENT
Mus musculus, MSigDB 2026.2.Mm, GO biological process

optic nerve development

Exact source: GO:0021554

Members (17):
Atoh7, Chrnb2, Ephb1, Ephb2, Ext1, Gli3, Kcna2, Kcnc1, Lpar1, Nav2, Ndp, Pax2, Rpl24, Slc25a46, Slc38a8, Tcirg1, Tmem126a
